# HOXB8 (homeobox B8)

Organism: Homo sapiens
Source: ChEA3 tissue library, circulatory
Content: genes co-expressed with the factor in samples of this tissue

Co-expressed genes (300):
FAM3D TSPEAR CTD-2135J3.4 HOXB6 GPAA1P1 RP11-302M6.4 F8A2 NYAP1 RP11-34P13.16 TACSTD2 MGAT5B TBC1D3 DUX4L50 PHOSPHO1 SPACDR RP11-290H9.2 RP11-599B13.6 SLC4A11 C19orf81 DUSP8P5 CMTM1 CDK2AP2P2 AC129492.1 MMP25 AC018755.16
CCDC188 CLEC4GP1 TCF15 TRPV4 HSD17B1P1 TEPSIN APLN CHAD ALOX12 TBC1D3D LRRC20 TRIM46 ABCG4 RP11-34P13.15 GNB3 FAM167B FOXA1 PCSK4 FAM171A2 KIF28P RP11-178C3.8 ACSF2 COL27A1 SLC16A13 RHPN1
RP11-100G15.7 BORCS6 ZGLP1 CEL C11orf91 HOXB5 C17orf67 CBARP SAXO4 HID1 HBQ1 TMX2-CTNND1 OSBPL7 LMTK3 KRT19 OR10AC1 ENGASE CTXN1 AC004837.3 SLC9A5 TRBJ2-7 RP11-565P22.6 IGSF23 IMPDH1P10 SCNN1D
GNRHR2P1 SULF2 TH KLHDC9 INCA1 KRTAP5-2 EPOR EFNA4 PVRIG2P HCFC1R1 STX16-NPEPL1 LOC440461 EXD3 CCDC154 PLXND1 CTA-963H5.5 GGT1 RP13-104F24.3 B3GNT8 RP11-460N20.3 TRIM74 CERS1 PCDHGC4 DIPK2B TMEM240
TSNAXIP1 ZNF444 IQSEC3P1 SAMD14 DTX2P1 TRBV30 MADCAM1 HPCAL1 ACBD4 DNAAF19 GRN CLDN15 ZNF775 RP11-887P2.3 SAMD10 RP11-540D14.8 TNFRSF6B LCN6 CARD9 PHC1P1 SGSH SLC26A11 RP11-235E17.2 MYPOP OPRL1
HSD11B1L HOXB7 URAHP COL4A6 MIR1199 PLPPR3 ABI3 HEXD GPAA1P2 SEMA6B ZNF524 FCHO1 RP11-793H13.10 KAT2A RPL36P4 RGS11 MINK1 DNASE1L2 JUP SDCBP2 ZDHHC1 AC003682.17 KANK3 LTB4R2 TSPY5P
RP11-274B21.3 RP11-54F2.1 HES7 GRID2IP TPBGL LMTK1 SUMO2P17 DUX4L9 FAM53A RNF208 SYCE1L ATP6V0A4 ZFHX2 TMCC2 CCDC183 LRRC3 RHBDF2 VPS37D ANKRD13B HSD17B1 CFAP119 ADAMTS13 TMEM94 INO80B FOXO6
GGA3 ANKRD23 SH2D3C PLAAT1 FBXL9P CLMB TSC22D4 MEF2B SAP25 SLC33A2 LRRC75B FRS3 RAI1 HOXB3 MPZ KRTAP5-1 RGS19 HYAL3 OXLD1 ANO8 ZDHHC8 TMEM74B LIMD2 FBXW9 HSD17B14
TNFRSF25 HCG4P3 GOLGA8K GDPD3 HSPA12B GDF1 SLC25A35 ABCA7 SH2B1 SGSM2 EFNA3 SH3GL1P3 AC112497.1 SLC45A1 UBTD1 GGT8P VILL GSTT2 RP4-669L17.8 RP11-262H14.5 TOR4A PGS1 ZNF341 SPATA25 SPHK2
OXCT2P1 TULP2 ADGRG1 NEURL2 PPP1R35 NEURL4 ZNF771 CCDC159 PLXNB3 RP4-669P10.19 CYSRT1 RP11-274B21.4 PIAS4 VPS9D1 GOLGA8O NPIPB11 HOXB4 AC132008.1 GAA NLGN2 JMJD7 SOX15 PLEKHG4 TMUB2 RP11-203M5.6
NANOS3 SEMA4G SIGIRR TDRD10 DLG4 RP11-632K20.6 PRR29 FAAP100 NPDC1 RP11-298A10.1 IL32 RP11-216L13.17 ZBTB45 ENG SLC43A2 AK1 PIGZ MYLK2 IDUA ICAM2 TBKBP1 ZNF653 FAM90A1 XKR8 SH3RF3
MICALL2 ZNF513 AC027612.4 MST1 KIF12 CLSTN3 GPR162 GRIN3B EEF1DP4 TTC36 FAM131C SIN3B RP11-989E6.13 HSD17B8 GJD3 MED25 TCAF2P1 C1orf35 NACAD RP13-128O4.3 POLL RP11-229P13.27 GGN BBC3 AC006987.6
